Hydrops Fetalis, Non-Immune
Homo sapiens, DisGeNET, all sources

UMLS: C0455988
Class: Disease or Syndrome

Score 0.3 or more (7):
PMM2, THSD1, ALG1, ASAH1, HBA1, HBA2, CCBE1

Score 0.1 to 0.3 (24):
- PIEZO1 (piezo type mechanosensitive ion channel component 1 (Er blood group))
- EPHB4 (EPH receptor B4)
- GUSB (glucuronidase beta)
- NEU1 (neuraminidase 1)
- AARS2 (alanyl-tRNA synthetase 2, mitochondrial)
- CHRNA1 (cholinergic receptor nicotinic alpha 1 subunit)
- COL1A1 (collagen type I alpha 1 chain)
- COL1A2 (collagen type I alpha 2 chain)
- CYP21A2 (cytochrome P450 family 21 subfamily A member 2)
- GATA1 (GATA binding protein 1)
- GBA1 (glucosylceramidase beta 1)
- LBR (lamin B receptor)
- NEB (nebulin)
- PIGC (phosphatidylinositol glycan anchor biosynthesis class C)
- CTSA (cathepsin A)
- UROS (uroporphyrinogen III synthase)
- FZD6 (frizzled class receptor 6)
- MYOM1 (myomesin 1)
- UBN1 (ubinuclein 1)
- SOX18 (SRY-box transcription factor 18)
- CARS2 (cysteinyl-tRNA synthetase 2, mitochondrial)
- GALNT14 (polypeptide N-acetylgalactosaminyltransferase 14)
- C1orf105 (chromosome 1 open reading frame 105)
- TMEM151B (transmembrane protein 151B)

Score below 0.1, mostly text-mined (20):
- ADRA1A (adrenoceptor alpha 1A)
- ADRA2B (adrenoceptor alpha 2B)
- AFP (alpha fetoprotein)
- BRS3 (bombesin receptor subtype 3)
- EDNRA (endothelin receptor type A)
- GPR42 (G protein-coupled receptor 42)
- MGAT2 (alpha-1,6-mannosyl-glycoprotein 2-beta-N-acetylglucosaminyltransferase)
- RASA1 (RAS p21 protein activator 1)
- RPS19 (ribosomal protein S19)
- SSTR4 (somatostatin receptor 4)
- THBS1 (thrombospondin 1)
- LPAR2 (lysophosphatidic acid receptor 2)
- CALCRL (calcitonin receptor like receptor)
- CXCR6 (C-X-C motif chemokine receptor 6)
- ACKR3 (atypical chemokine receptor 3)
- COG6 (component of oligomeric golgi complex 6)
- ALG8 (ALG8 alpha-1,3-glucosyltransferase)
- ALG9 (ALG9 alpha-1,2-mannosyltransferase)
- MIR195 (microRNA 195)
- LOC111674464
